microRNA set: fungiform papilla development
Species: Homo sapiens
Database: miEAA, miRPathDB GO Biological process mature

microRNAs (6):
- hsa-miR-101-3p
- hsa-miR-30a-5p
- hsa-miR-605-5p
- hsa-miR-6740-5p
- hsa-miR-7849-3p
- hsa-miR-885-5p
